Organism: Aspergillus nidulans FGSC A4
Source: Gene Ontology annotations
Aspect: biological process
Evidence codes: IBA biological aspect of ancestor; IEA electronic annotation

Genes annotated directly (1):
- ANIA_02410 (translation initiation factor eIF-2B subunit family protein): involved in, IBA

Genes annotated directly: involved in, IBA; IEA (5):
- ANIA_01263 (adenosylhomocysteinase)
- AN10230
- adi1
- mri1
- mde1 (methylthioribulose 1-phosphate dehydratase MDE1)

GO term: L-methionine cycle
A cyclic series of interconversions involving S-adenosyl-L-homocysteine, L-homocysteine, L-methionine and S-adenosyl-L-methionine (SAM). Couples utilization of the methyl group of SAM with recycling of the homocysteinyl group and regeneration of L-methionine.
Identifier: GO:0033353
Synonyms: activated methyl cycle; S-adenosylmethionine cycle; SAM cycle
Parent terms: is a L-methionine metabolic process; is a modified amino acid metabolic process; is a purine ribonucleoside metabolic process; is a S-adenosylmethionine metabolic process; is a homocysteine metabolic process
